Organism: Homo sapiens
Source: DGIdb

Targets (48):
- SMAD3 (SMAD family member 3): DTC
- CASP1 (caspase 1): DTC
- RGS4 (regulator of G protein signaling 4): DTC
- CBX1 (chromobox 1): DTC
- PIN1 (peptidylprolyl cis/trans isomerase, NIMA-interacting 1): DTC
- VDR (vitamin D receptor): DTC
- PPARD (peroxisome proliferator activated receptor delta): DTC
- USP1 (ubiquitin specific peptidase 1): DTC
- KAT2A (lysine acetyltransferase 2A): DTC
- BLM (BLM RecQ like helicase): DTC
- AR (androgen receptor): DTC, NCI
- TGFB1 (transforming growth factor beta 1): NCI
- TAC1 (tachykinin precursor 1): NCI
- CCND1 (cyclin D1): NCI
- POLI (DNA polymerase iota): DTC
- BCL2 (BCL2 apoptosis regulator): TTD
- MTOR (mechanistic target of rapamycin kinase): DTC
- MPHOSPH8 (M-phase phosphoprotein 8): DTC
- POLK (DNA polymerase kappa): DTC
- FEN1 (flap structure-specific endonuclease 1): DTC
- THRB (thyroid hormone receptor beta): DTC
- HSD17B10 (hydroxysteroid 17-beta dehydrogenase 10): DTC
- MAPT (microtubule associated protein tau): DTC
- ALOX15B (arachidonate 15-lipoxygenase type B): DTC
- ATAD5 (ATPase family AAA domain containing 5): DTC
- GALK1 (galactokinase 1): DTC
- ADAMTSL4-AS1 (ADAMTSL4 antisense RNA 1): DTC
- BAZ2B (bromodomain adjacent to zinc finger domain 2B): DTC
- MAPK1 (mitogen-activated protein kinase 1): DTC
- APEX1 (apurinic/apyrimidinic endodeoxyribonuclease 1): DTC
- GAA (alpha glucosidase): DTC
- RECQL (RecQ like helicase): DTC
- DRD1 (dopamine receptor D1): DTC
- CYP3A4 (cytochrome P450 family 3 subfamily A member 4): DTC
- HPGD (15-hydroxyprostaglandin dehydrogenase): DTC
- ESR1 (estrogen receptor 1): DTC
- TP53 (tumor protein p53): DTC, NCI
- KDM4E (lysine demethylase 4E): DTC
- CASP7 (caspase 7): DTC
- HSPA4 (heat shock protein family A (Hsp70) member 4): NCI
- ATXN2 (ataxin 2): DTC
- ARSA (arylsulfatase A): DTC
- YES1 (YES proto-oncogene 1, Src family tyrosine kinase): DTC
- EHMT2 (euchromatic histone lysine methyltransferase 2): DTC
- POLB (DNA polymerase beta): DTC
- BCL2L1 (BCL2 like 1): DTC
- PRL (prolactin): NCI
- USP2 (ubiquitin specific peptidase 2): DTC

Compound: GOSSYPOL
